Disease: White eyebrow
Species: Homo sapiens
Database: DisGeNET, all sources
UMLS: C1836737
Class: Finding

Score 0.1 to 0.3 (7):
EDN3, EDNRB, KIT, MITF, PAX3, SNAI2, SOX10
